Organism: Homo sapiens
Source: HGNC gene groups

Members (12):
CAD, CPS1, CTPS1, CTPS2, GATD1, GATD3, GGH, GMPS, PARK7, PFAS, TCAF1, TCAF2

Gene group: Glutamine amidotransferase class 1 domain containing (GATD)
References: PMID:8548458, PMID:9575335.
Identifier: HGNC group 1408
